Organism: Caenorhabditis elegans
Source: Gene Ontology annotations
Aspect: biological process
Evidence codes: IBA biological aspect of ancestor; IEA electronic annotation

Genes annotated directly (2):
- syf-1 (Pre-mRNA-splicing factor SYF1): involved in, IBA
- yju-2 (Splicing factor YJU2): involved in, IEA

GO term: generation of catalytic spliceosome for first transesterification step
Formation of a catalytic spliceosome complex ready to perform the first splicing reaction. This occurs by an ATP-dependent conformational change of the pre-catalytic spliceosome.
Identifier: GO:0000349
Synonyms: formation of catalytic spliceosome for first transesterification step
Parent terms: is a protein-RNA complex assembly; part of spliceosomal conformational changes to generate catalytic conformation
